Organism: Drosophila melanogaster
Source: FlyBase phenotype annotations (phenotypic class, or the anatomical structure affected)

Genes whose perturbation gives this phenotype (1):
- Toll-6 (Toll-6): Toll-6<ex13> (somatic clone) PMID:25741726

Phenotype: adult antennal lobe projection neuron VA1v vPN
Adult uniglomerular antennal lobe projection neuron from the ventral neuroblast lineage with dendrites that mainly innervate antennal lobe glomerulus VA1 ventral compartment. There are around two of these per hemisphere, they fasciculate with the mediolateral antennal lobe tract and they are GABAergic (Bates et al., 2020). It projects directly to the lateral horn, bypassing the mushroom body calyx (Marin et al., 2002). It is a mediolateral antennal lobe tract projection neuron 1 (Bates et al., 2020).
Identifier: FBbt:00067371
Synonyms: adult antennal lobe projection neuron VA1lm vPN; VA1lm vPN; VA1v mlPN1; VA1v vPN; VA1v_vPN
Parent terms: is a mediolateral antennal lobe tract projection neuron 1; is a adult antennal lobe projection neuron VA1v; is a adult GABAergic neuron
